Organism: Saccharomyces cerevisiae
Source: YeastEnrichr library InterPro Domains 2019
Set type: genes whose proteins contain a domain or belong to a family

Genes (72):
ITR2, HXT1, MAL31, PHO84, SEO1, TPO4, JEN1, VBA3, HOL1, SIT1, ENB1, MCH2, ATR1, AQR1, HXT3, GIT1, ITR1, THI73, TPO3, HXT9, HXT6, FLR1, HXT14, FEN2, VBA4,
HXT7, ESBP6, SNF3, DAL5, VPS73, GEX1, HXT12, YCT1, SGE1, HXT2, TNA1, MCH1, YHK8, MPH3, ATG22, HXT5, HXT4, DTR1, GEX2, ARN1, VBA1, PTR2, HXT13, VBA5, GAL2,
HXT10, TPO1, QDR3, QDR2, VHT1, HXT16, HXT8, VBA2, AZR1, MCH5, ARN2, MAL11, HXT11, TPO2, QDR1, MPH2, HXT17, RGT2, MCH4, HXT15, BSC6, STL1

Gene list: Major facilitator superfamily domain
